microRNA set: AUGGCUU
Species: Gallus gallus
Database: miEAA, miRBase Seed family mature

microRNAs (2):
- gga-miR-135b
- gga-miR-135a-5p
